# KDM5B

Organism: Homo sapiens
Source: miEAA, NPInter mature

microRNAs (13):
hsa-miR-1298-5p, hsa-miR-3184-3p, hsa-miR-378a-5p, hsa-miR-378b, hsa-miR-378c, hsa-miR-378d, hsa-miR-378e, hsa-miR-378f, hsa-miR-378h, hsa-miR-378i, hsa-miR-382-5p, hsa-miR-422a, hsa-miR-423-5p
